Organism: Homo sapiens
Source: Enrichr library Rare Diseases AutoRIF ARCHS4 Predictions
Set type: genes associated with a disease
Resource: https://amp.pharm.mssm.edu/geneshot/

Genes (200):
ABAT, ACIN1, ACSM5, ADH1A, AFDN, AFF4, AFM, AGXT, AKR1C4, ALB, ALDH4A1, ANGPTL3, ANKRD17, ANKRD52, APOA5, ARG1, ARHGAP35, ARHGEF11, ATN1, ATP2A2, ATRN, BLTP2, BRD2, C3P1, C4BPA,
C6, C8A, C8B, C9, CANX, CCAR2, CDC42BPB, CELSR2, CFHR5, CHD4, CHERP, CKAP5, CLTC, CNOT1, COL4A5, CPB2, CPSF7, CREBBP, CYP2A6, CYP2C8, CYP2C9, CYP2E1, CYP4A11, CYP4A22, DDB1,
DDX17, DDX42, DIDO1, DIP2B, DPYS, DYNC1H1, DYNC1LI2, DYNLL2, EEF2, EIF4G1, EP300, EP400, EPHX1, F11, F13B, F2, F7, F9, FAM168A, FAM168B, FTCD, GCN1, GLUD1, GTF2I, GTF3C1,
GYS2, HAL, HAO1, HCFC1, HECTD4, HERC2, HNRNPL, HNRNPU, HNRNPUL1, HP, HPR, HSD17B6, HTT, HUWE1, ILF3, INCENP, IPO7, ITIH1, ITIH4, KCTD2, KDM3B, KDM5C, KHSRP, KIF13A, KIF1B,
KNG1, LARP1, LMNB1, LMTK2, MAT1A, MBL2, MCM3AP, MDC1, MED13, MEGF8, MKI67, MPDZ, MTARC2, MTCL2, MTND4P20, MTOR, NFE2L1, NONO, NOP9, NOTCH2, NR2C2, NSD1, NSD2, NUFIP2, NUMA1,
NUP153, NUP205, OGDHL, ORM1, ORM2, PAH, PANK3, PBX2, PI4KA, PKD1, PLCG1, PLGLB2, POLR2A, PPP3R1, PRKDC, PRPF8, PRRC2A, PRRC2B, PTPN11, PTPRS, QKI, RAD23B, RALGAPB, RNF169, RP4-608O15.3,
RP5-966M1.6, SBF1, SEC16A, SERPINC1, SF3B3, SFPQ, SKI, SLC22A1, SLC22A7, SLC25A47, SLC2A2, SLC38A3, SLCO1B1, SMC1A, SMG5, SNRNP200, SORT1, SP1, SPAG9, SPEN, SPTAN1, SPTBN1, SPTBN2, SRCAP, SREBF2,
SRRM2, SUPT6H, TAF15, TAOK2, TCF20, TDO2, TICRR, TMT1A, TNPO2, TRRAP, UBA1, UBR4, UGT1A4, UPF1, UROC1, USP19, WDFY3, WNK1, XPO1, YLPM1, ZBTB18, ZC3H7B, ZCCHC14, ZNF592, ZNF664

Gene set: Laryngeal cleft
